Gene set: transverse gyri, left
Species: Homo sapiens
Database: Harmonizome dataset Allen Brain Atlas Adult Human Brain Tissue Gene Expression Profiles
Set type: tissue
Association: gene-tissue associations by differential expression of gene across tissues
Measurement: gene expression by microarray

High expression (117):
- AHSG (alpha 2-HS glycoprotein)
- ADAM32 (ADAM metallopeptidase domain 32)
- HGD (homogentisate 1,2-dioxygenase)
- NUF2 (NUF2 component of NDC80 kinetochore complex)
- RAD50 (RAD50 double strand break repair protein)
- RANBP2 (RAN binding protein 2)
- KCNMB3 (potassium calcium-activated channel subfamily M regulatory beta subunit 3)
- NASP (nuclear autoantigenic sperm protein)
- MAGEC3 (MAGE family member C3)
- SEPTIN7P2 (septin 7 pseudogene 2)
- OGFR (opioid growth factor receptor)
- TYR (tyrosinase)
- UBA5 (ubiquitin like modifier activating enzyme 5)
- CFHR4 (complement factor H related 4)
- AGAP1 (ArfGAP with GTPase domain, ankyrin repeat and PH domain 1)
- CLDN4 (claudin 4)
- AADAT (aminoadipate aminotransferase)
- BMP8A (bone morphogenetic protein 8a)
- ITIH3 (inter-alpha-trypsin inhibitor heavy chain 3)
- DMRT3 (doublesex and mab-3 related transcription factor 3)
- LINC00342 (long independently transcribed non-coding RNA 342)
- NOX4 (NADPH oxidase 4)
- TRIM44 (TRIM family member 44)
- SEPTIN7 (septin 7)
- GDF15 (growth differentiation factor 15)
- STX16 (syntaxin 16)
- PPP1R21 (protein phosphatase 1 regulatory subunit 21)
- MTIF2 (mitochondrial translational initiation factor 2)
- TAF1D (TATA-box binding protein associated factor, RNA polymerase I subunit D)
- AREG (amphiregulin)
- ZSCAN5B (zinc finger and SCAN domain containing 5B)
- DPM1 (dolichyl-phosphate mannosyltransferase subunit 1, catalytic)
- PSMA3-AS1 (PSMA3 antisense RNA 1)
- LOC730234 (uncharacterized LOC730234)
- ANKRD20A13P (ankyrin repeat domain 20 family member A13, pseudogene)
- ZNF731P (zinc finger protein 731, pseudogene)
- MTR (5-methyltetrahydrofolate-homocysteine methyltransferase)
- GLB1L3 (galactosidase beta 1 like 3)
- OR2L3 (olfactory receptor family 2 subfamily L member 3)
- ARMC1 (armadillo repeat containing 1)
- FYRD1 (FYRN and FYRC domains INO80 complex interactor 1)
- METTL21C (methyltransferase 21C, AARS1 lysine)
- LOC100133150 (uncharacterized LOC100133150)
- STK4 (serine/threonine kinase 4)
- FAM24A (family with sequence similarity 24 member A)
- GOLGA6L9 (golgin A6 family like 9)
- RTN4IP1 (reticulon 4 interacting protein 1)
- GCC2 (GRIP and coiled-coil domain containing 2)
- MPDZ (multiple PDZ domain crumbs cell polarity complex component)
- WSB1 (WD repeat and SOCS box containing 1)
- CDC45 (cell division cycle 45)
- LOC284441
- BNIP3L (BCL2 interacting protein 3 like)
- UTP3 (UTP3 small subunit processome component)
- HBS1L (HBS1 like translational GTPase)
- MPHOSPH8 (M-phase phosphoprotein 8)
- TRIM63 (tripartite motif containing 63)
- KLHL42 (kelch like family member 42)
- GOLGA2P3Y (GOLGA2 pseudogene 3 Y-linked)
- BHLHE40 (basic helix-loop-helix family member e40)
- GOLGA8CP (golgin A8 family member C, pseudogene)
- PIGL (phosphatidylinositol glycan anchor biosynthesis class L)
- STOX2 (storkhead box 2)
- PRB1 (proline rich protein BstNI subfamily 1)
- TNNI3K (TNNI3 interacting kinase)
- LOC100128108
- UGGT2 (UDP-glucose glycoprotein glucosyltransferase 2)
- GNMT (glycine N-methyltransferase)
- MIS18BP1 (MIS18 binding protein 1)
- OMD (osteomodulin)
- RMDN2 (regulator of microtubule dynamics 2)
- HDAC4 (histone deacetylase 4)
- SNX9 (sorting nexin 9)
- DPY19L2P2 (DPY19L2 pseudogene 2)
- PPA2 (inorganic pyrophosphatase 2)
- AFAP1-AS1 (AFAP1 antisense RNA 1)
- MAT2B (methionine adenosyltransferase 2 non-catalytic beta subunit)
- FBXO33 (F-box protein 33)
- STK36 (serine/threonine kinase 36)
- ATP9B (ATPase phospholipid transporting 9B)
- EID1 (EP300 interacting inhibitor of differentiation 1)
- ZNF365 (zinc finger protein 365)
- RB1CC1 (RB1 inducible coiled-coil 1)
- PTK2 (protein tyrosine kinase 2)
- SGCG (sarcoglycan gamma)
- DPP8 (dipeptidyl peptidase 8)
- DEFA3 (defensin alpha 3)
- FEZ2 (fasciculation and elongation protein zeta 2)
- EIF4A1P6 (eukaryotic translation initiation factor 4A1 pseudogene 6)
- OR2L2 (olfactory receptor family 2 subfamily L member 2)
- INTS7 (integrator complex subunit 7)
- ZNF826P (zinc finger protein 826, pseudogene)
- DPY19L2 (dpy-19 like 2)
- LOC283788 (FSHD region gene 1 pseudogene)
- NDC1 (NDC1 transmembrane nucleoporin)
- ADCY6 (adenylate cyclase 6)
- OTUD3 (OTU deubiquitinase 3)
- PRB2 (proline rich protein BstNI subfamily 2)
- RAP2A (RAP2A, member of RAS oncogene family)
- USP6 (ubiquitin specific peptidase 6)
- SACK1D (scaffolding CK1 anchoring protein D)
- CDK1 (cyclin dependent kinase 1)
- DCLRE1A (DNA cross-link repair 1A)
- ANKRD20A12P (ankyrin repeat domain 20 family member A12, pseudogene)
- PDIA5 (protein disulfide isomerase family A member 5)
- PCNT (pericentrin)
- DHX33 (DEAH-box helicase 33)
- AQP4-AS1 (AQP4 antisense RNA 1)
- FOXK1 (forkhead box K1)
- JAKMIP2 (janus kinase and microtubule interacting protein 2)
- IL36B (interleukin 36 beta)
- ETF1 (eukaryotic translation termination factor 1)
- LIPC (lipase C, hepatic type)
- LOC642929 (general transcription factor II, i pseudogene)
- DCSTAMP (dendrocyte expressed seven transmembrane protein)
- LRIF1 (ligand dependent nuclear receptor interacting factor 1)
- SUPT7L (SPT7 like, STAGA complex subunit gamma)

Low expression (548):
ALKBH7, LOC401176, CASP12, APRT, SYCP1, FAM174C, ABI3, SCNN1B, TAC4, EGF, ZNHIT2, EPB42, ELOB, ACE2, SYCE3, IZUMO1R, FOXN3-AS1, LINC00205, NLRP11, ATOSB, SDR39U1, AK1, KDM8, ZNF860, PRLH,
CXCR1, RDH14, MC3R, RFNG, AJUBA, OR5B21, SERPINF2, INKA1, DGKQ, RTL4, UNC93B1, LOC729458, TRIM42, DAND5, APOBEC3F, KRT34, SOS1, COL6A5, PLCD3, SLC52A2, PLXNA3, RNF151, TRDN, SSX5, TTLL8,
NOC4L, GHRH, FZD9, VGLL2, CCDC163, RAC3, KIF12, KIR3DL1, PPP4C, CSF1, SLC7A3, CRNN, HMX1, TLX1, DEFB4A, GABRQ, FAM110D, RABAC1, PRM1, TZMP1, POM121L4P, OR11H12, ADAT3, POLR2L, TRIM21,
ADIG, ENHO, OBP2B, SMTNL2, IRF2BPL, MANEAL, GUCA2A, KRTAP5-4, TMEM52, SOX30, SMAD5-AS1, TMPRSS12, FREY1, KLK2, ARMC5, C16orf54, DNAH17, HMGB4, GPR25, KRT24, RIPPLY1, AZU1, GALR3, LMOD2, PLEKHG4B,
GDF5, LRIT1, PITX2, KRTAP12-1, TRAPPC5, SPATC1L, SLC17A3, TACR2, KRTAP19-4, LDLRAD2, PROX2, MGMT, BHLHE23, OXLD1, BEST2, TPTEP1, NLRP4, NDUFB11, CEL, CHPF, RNF212, NCR1, DCXR, TRABD, S1PR3,
ARSD, LRP1, FSCN2, NCF1C, TTC22, NME3, HCAR3, RAB39A, CUTALP, SLC39A12-AS1, GALR2, GZMB, SELENOM, ST20-AS1, LRRC8E, MCRIP2, GPHB5, LOC284600, ANKRD53, ABCC6, ZBTB22, NTN1, GDF7, PRSS53, ZMYND15,
FBXL8, FCGR3B, MAGEB16, HHLA2, LOC440292, COLEC10, PLCD1, MIR99AHG, MRPL23, SCML4, ACSM5, HSPB9, ZNF157, RD3, TCF7L1, TRHR, CCDC120, ALDH3B2, LMNTD2, RNASE2CP, CATIP, EXOC3L1, SLC6A5, EGFLAM, C5orf46,
IGFBPL1, NSMCE1, MNX1-AS1, PADI4, LCN12, ATP8B4, HHIPL1, LINC00310, SLC22A13, RIN3, EMILIN3, LINC01144, DEFB130A, GAL3ST2, SCTR, TTC23, PRSS45P, LINC01548, PSG7, PFDN5, CFAP68, SIGLEC5, MB, FAM167A-AS1, VPS18,
CHRNA4, TMPRSS11E, APOC4, TMIGD2, AXL, UCN2, PRM3, KLHDC7A, RPS4Y2, TRIM40, GCAT, OR7A10, LCN9, ERAS, PLA2G12A, DEFB104A, GLRA1, FGFR4, SNAI3, ZNF581, TMEM201, DUSP15, COX6A2, RPP38-DT, COL6A6,
IVL, SLC6A4, LYPD2, VANGL2, KRTAP12-3, CIMAP1B, NDUFB7, LINC02078, PLA2G4F, FUT7, ADRA2B, CACFD1, C9orf152, C19orf53, SCAND1, GHRL, AGRP, CDH24, BGLAP, MYL5, OTOS, GADD45G, OXT, INCA1, DEUP1,
FXYD1, LOC100287590, GLIS3-AS1, CGAS, LTC4S, APOBEC3D, GDF6, LOC100132062, CD7, IFI27L1, GDF2, FAAP20, PKP1, DKFZP434A062, RPS26P11, IL21R, ACSM2A, C1orf210, RAB29, TYMP, CASZ1, ATP1A1-AS1, FAM222A-AS1, ATP1B2, EPHX1,
LOC100289361, DUOXA2, SPATA25, TMEM134, FBXO2, SYCE1L, EN2, MYL2, DUXA, TEX13B, KPLCE, HOXD11, NUTM2F, ZNF33A, PRRX1, ZC3H8, SERPINB10, TSGA13, DEFB128, NFATC1, PRMT6, METRN, AMN, SMO, HSPB2,
SIRPD, SASH3, CCDC71, MAGEB1, LYZL6, OPN1SW, PTPN23, PRSS22, MPZ, MRPL2, GLYATL1, SFMBT2, FRMD1, HPDL, LOC441228, ACTL10, OR4P4, PYM1, POR, TMC5, S100A14, GLB1L, DHX34, UTF1, RPL8,
SCT, H2AB2, HIGD2A, CLEC11A, ABHD11, VMAC, ASIP, MCHR2-AS1, ZNF668, CNR2, LINC00471, SPINDOC, DPM3, SLC16A8, COLEC11, KCTD14, OSGIN1, SSC5D, ICMT-DT, WDR25, COX6B2, SLC10A1, SOX18, NKAIN4, MNX1,
EVA1B, ALX1, BOC, PRR23A, SLC6A18, ARMS2, LIX1L, RBAKDN, SPMIP5, ZNF16, FSCB, ACAD10, NRK, ALG3, LGALS7, RSPH14, RHPN2P1, RNF135, MMP11, TRIL, ZNF677, MXRA8, SLC67A2, IRF6, TMEM187,
PAX7, C2orf66, TSPAN10, CPTP, ADA2, GASK1A, PHF7, LOC100129831, PCDHGC3, IGFALS, OXER1, RPP25L, BHLHA15, TONSL, DKKL1, CLTRN, SLC12A4, HYKK, TMUB1, MRGPRE, FAM201B, CLDN19, FGF23, MUL1, FCRL2,
PALD1, C3orf70, CHMP4C, EXOSC1, PTPRCAP, SNAI1, SCUBE1, HSBP1L1, C1orf54, VWA5B1, ALOX15B, KRTAP3-2, SLC16A9, KLKB1, THAP8, KDELR1, THOC6, RAPSN, TIGD4, SNAI2, HBM, DBX1, PROSER2, PPP2R3B, BICRA,
SEMA4G, HCAR2, PRKACG, LOC100294391, ICAM3, G6PC3, SMPDL3B, ZNF775, CEP83-DT, BMP5, OTUD7A, PP14571, NPC1L1, HCN3, LHX3, PGAP4, IGSF9, PHEX, IL12RB1, HOXA3, TTTY4B, C20orf173, MMP25, SCP2D1-AS1, TMCO2,
LMCD1, PI3, CDH16, MTSS2, TMEM102, PRRG2, GRIN2C, AGAP2-AS1, ACOT11, IFNL3, LPAR5, TMEM238, OR1E2, UCMA, PRDM13, LCAT, CIBAR2, SLC25A1, LRRC8A, LOC390705, CFAP61, ITPRID1, OPLAH, TMPRSS15, CCDC157,
ZNF93, RFPL4A, LOC79999, MAGIX, GPR176, CRB3, CLEC10A, PDE6G, GLYCTK, ZFPM1, PPDPF, HMHB1, TTC12, CCDC97, SMIM30, IPPK, BCAM, DUX4L3, NATD1, TGFB1I1, LTB4R2, ATXN3L, ARID3C, BCL2L10, ZC3H3,
ZNF480, NDOR1, SLC26A5, SYPL2, MIR205HG, MYBPH, ECRG4, PYGM, POLR1G, SHARPIN, INSL4, ANO10, NFATC4, CLDND2, GLI1, RBM38, FOXC2, DPRX, ADORA2A-AS1, RRP7BP, LOC100129852, NFAM1, SLC46A1, GCH1, MRPS34,
PBDC1, ARAP1, HCG4B, ZNF829, PABPC4L, GAS8-AS1, NOL6, EIF6, PRR29, P4HA3, STX11, ZIC4, CBX8, KRTAP2-4, CLRN2, AMH, NXNL1, KCND1, CHDH, CYAT1, NANOGP1, LOC390760, TAT
